Gene list: PMC3470785-NIHMS377161-supplement-12.pdf-126-ZNF135 ZNF135
Species: Homo sapiens
Database: Enrichr library Rummagene transcription factors
Study: PMC3470785
Set type: gene sets mined from supplementary tables of open-access papers
Resource: https://rummagene.com/

Genes (29):
ABCC2 ADORA3 ADRB2 AGAP2 APOBEC2 ARHGAP6 BMP6 CD27 CELA3A CELA3B CHP2 CLCA2 CNBP CRKL CRYBB1 GABPB1 GJB5 IL13RA2 IL3RA MAB21L1 MAGI1 PTGIR PTX3 RHAG RLBP1
SCML2 SYT5 TPPP ZC3H7B
